Organism: Homo sapiens
Source: Enrichr library PFOCR Pathways 2023
Set type: genes read from a pathway figure of a published paper
Resource: https://pfocr.wikipathways.org/

Genes (24):
- AKT1 (AKT serine/threonine kinase 1)
- AKT2 (AKT serine/threonine kinase 2)
- AKT3 (AKT serine/threonine kinase 3)
- FOXO1 (forkhead box O1)
- FOXO3 (forkhead box O3)
- FOXO4 (forkhead box O4)
- HRAS (HRas proto-oncogene, GTPase)
- JUN (Jun proto-oncogene, AP-1 transcription factor subunit)
- KRAS (KRas proto-oncogene, GTPase)
- MAP2K1 (mitogen-activated protein kinase kinase 1)
- MAPK14 (mitogen-activated protein kinase 14)
- MAPK3 (mitogen-activated protein kinase 3)
- MAPK7 (mitogen-activated protein kinase 7)
- MRAS (muscle RAS oncogene homolog)
- NRAS (NRAS proto-oncogene, GTPase)
- PIK3CA (phosphatidylinositol-4,5-bisphosphate 3-kinase catalytic subunit alpha)
- PLA2G10 (phospholipase A2 group X)
- PRKACA (protein kinase cAMP-activated catalytic subunit alpha)
- PRKCA (protein kinase C alpha)
- PTEN (phosphatase and tensin homolog)
- RAC2 (Rac family small GTPase 2)
- RAC3 (Rac family small GTPase 3)
- RASGRP3 (RAS guanyl releasing protein 3)
- RRAS2 (RAS related 2)

Gene set: PMC6386897 F4
Study: PMC6386897
